Organism: Homo sapiens
Source: GenCC gene-disease validity submissions

Genes (1):
- FKBP10 (FKBP prolyl isomerase 10): supportive (autosomal recessive, Orphanet) PMID:23712425

Disease: arthrogryposis-like syndrome
Identifier: MONDO:0015241
